Gene list: hsa-miR-4754
Species: Homo sapiens
Database: Enrichr library TargetScan microRNA 2017
Set type: predicted targets of a microRNA
Resource: http://www.targetscan.org/

Genes (341):
ABCA12 ABCC3 ABLIM2 ACADSB ACVR1C ADAM15 ADCY1 ADCY9 ADGRG2 AFMID AGO2 AHRR AMY1A AMY1B AMY1C ANGPTL2 ANKRD13B AP3D1 AP5Z1 APLNR APOLD1 ARHGAP1 ARHGAP19 ARHGAP23 ARID5B
ARL3 ARMCX6 ARPIN ARSJ ASPNAT ATOH8 ATP5IF1 ATP6V0A2 B4GALT1 BACH2 BCL2 BCL9L BNIP3L BRME1 BSN C10orf55 C1orf21 C22orf23 C6orf52 CAPN15 CCDC144NL CCDC25 CD80 CDK1 CELF6
CENPP CHD7 CIMAP1B CLYBL CNGA3 CNOT11 CNTN3 CPLX1 CPPED1 CRTC3 CSMD1 CYREN CYS1 DAGLA DCX DENND2B DENND5B DEXI DIPK1B DKC1 DSG3 DUT EDA EEF2K EGR3
EHMT1 EIF4ENIF1 EMILIN3 ENAH ENO4 ENTPD1 ENTPD7 ENTPD8 ENTREP2 ERBB2 ERI1 ESPN ETNK1 EVL EYA3 EYA4 F8A1 FAIM2 FAM43B FBLIM1 FGF12 FLCN FLYWCH1 FLYWCH2 FOXD2
FOXD4L1 FRMD1 G3BP1 G6PD GALNT16 GALNT2 GATA2 GDAP1 GIMAP1-GIMAP5 GIMAP5 GLB1L2 GLTPD2 GNA12 GNA13 GPI GPR146 GPR161 GPRASP3 GSDMA H2AJ H2BC21 H6PD HIPK2 HOXA7 HSFY1
HSFY2 IBA57 ICOS IGF1R IL20RA INTS3 IP6K3 IPCEF1 IQCE ITIH5 IVD IZUMO4 JAKMIP3 JMY JRK KANSL3 KCNJ9 KCNK13 KCTD11 KIF13B KIF21B KLHL34 KNDC1 KREMEN1 LCMT1
LDLR LHX5 LINC01600 LRIT1 LRRC59 LRRC61 LTB4R MACF1 MAP3K3 MAPK1IP1L METTL9 MGAT5B MGRN1 MOSMO MTAP MTHFR MVB12B NADK NAP1L4 NBPF4 NELL2 NMT1 NRROS NSD2 NUGGC
OAS2 OAZ1 OCRL OLFML2A ORAI2 OXTR PANX2 PCDH10 PDE4C PDE4D PDS5A PDZD2 PDZD4 PEAK1 PFKFB1 PFKFB3 PGBD5 PGR PIK3R5 PIP4K2B PLA2G4D PLD4 PLEKHA1 PLN POLD3
POU2F1 PPHLN1 PPIL2 PPP1R16B PRKX PSD3 PTCH2 PXMP4 RAB3B RASGEF1A RCC1L REEP1 RFLNA RHPN1 RLIM RNF112 RNF185 RNF40 RORA RPS23 RTL6 RUBCN S100A7A S1PR2 S1PR3
SAPCD2 SCARB2 SCNN1G SCRT2 SDCBP2 SEC22A SEMA3E SEMA3G SEPTIN2 SEPTIN6 SERINC5 SERP2 SERPINB9 SERTAD2 SF3A2 SFRP1 SHE SHISA2 SHISAL1 SIM2 SLC12A9 SLC15A5 SLC16A12 SLC17A9 SLC32A1
SLC34A1 SLC36A2 SLC41A1 SMG9 SNAPC4 SNRNP27 SNTB2 SOX11 SOX8 SPATS2L SPIN3 SPMIP5 SQSTM1 SRCIN1 SRL STARD7 STK35 SURF6 SV2B SYN1 SYT15 SZT2 TAB1 TBX15 TCF25
TCN2 TCP10L TET2 TFAP2B TFCP2L1 TIMM13 TLR4 TMEM120B TMEM132D TMEM141 TMEM181 TMEM184A TMEM212 TMPRSS2 TNS3 TOP6BL TPST1 TPST2 TRAF3 TRMT10A TRMT61A TRPV1 TSGA13 TSPAN14 TSPAN18
TSSK6 TTC39C UBOX5 UBQLNL UBXN7 UNC5C UQCC3 UTP25 VASN VAT1L VIPR2 VPS26C VWA1 WDFY1 WIPI2 WRN WWOX XIAP YOD1 ZDHHC22 ZDHHC8 ZEB2 ZFHX3 ZFP41 ZMIZ1
ZNF138 ZNF276 ZNF362 ZNF385A ZNF467 ZNF512B ZNF561 ZNF595 ZNF618 ZNF629 ZNF696 ZNF705A ZNF732 ZNF737 ZNF764 ZXDC
